DNA damage checkpoint signaling
Bos taurus, Gene Ontology annotations

A signal transduction process that contributes to a DNA damage checkpoint.

Identifier: GO:0000077
Synonyms: DNA damage checkpoint; signal transduction involved in DNA damage checkpoint
Parent terms: is a DNA integrity checkpoint signaling; is a signal transduction in response to DNA damage
Child terms with annotated genes: mitotic DNA damage checkpoint signaling (40)
Aspect: biological process
Evidence codes: IBA biological aspect of ancestor; IEA electronic annotation; ISS sequence or structural similarity

Genes annotated directly (10):
- ATM (ATM serine/threonine kinase): involved in, IBA; IEA
- ATR (ATR serine/threonine kinase): involved in, IBA; IEA
- CDC5L (cell division cycle 5 like): involved in, ISS; IEA
- PRPF19 (pre-mRNA processing factor 19): involved in, ISS; IEA
- RAD1 (RAD1 checkpoint DNA exonuclease): involved in, IEA; IBA
- RHNO1 (RAD9-HUS1-RAD1 interacting nuclear orphan 1): involved in, IEA; IBA
- STK38 (serine/threonine kinase 38): involved in, ISS
- TP53BP1 (tumor protein p53 binding protein 1): involved in, IBA
- UFL1 (UFM1 specific ligase 1): involved in, IEA; ISS
- USP28 (ubiquitin specific peptidase 28): involved in, IBA

Genes annotated directly: involved in, IEA (20):
ATRIP, CHEK1, CLOCK, CLSPN, DONSON, DOT1L, DTX3L, E2F1, EIF2AK4, ERCC6, HINFP, HUS1, INTS7, LYN, MAP3K20, PARP9, RAD17, RAD9A, RAD9B, TIPRL

Further genes annotated to more specific terms (35):
ABRAXAS1 ATF2 BABAM1 BABAM2 BLM BRCA1 BRCC3 CCND1 CDK1 CDK5RAP3 CDKN1A CHEK2 DTL FANCD2 FOXN3 FZR1 MRNIP NBN NEK11 NOP53 PLK1 RFWD3 RINT1 SDE2 TAOK1
TAOK2 TAOK3 TICRR TIMELESS TIPIN TOPBP1 TRIM39 TSNAX UIMC1 WAC
